# sex chromatin

Organism: Macaca mulatta
Source: Gene Ontology annotations
Aspect: cellular component
Evidence codes: IEA electronic annotation

Chromatin that is part of a sex chromosome.

Genes annotated directly: located in, IEA (5):
EED, PHC1, RING1, RNF2, SUZ12

Identifier: GO:0001739
Parent terms: is a heterochromatin; part of sex chromosome
